# miR-927-5p

Organism: Drosophila melanogaster
Source: TargetScan Fly 7.2
Method: predicted from conserved seed matches in 3' UTRs; 8mer sites are usually the strongest, then 7mer-m8 and 7mer-A1

Predicted targets whose best site is 7mer-a1 (100):
- 14-3-3epsilon (14-3-3epsilon)
- 14-3-3zeta (14-3-3zeta)
- 5-HT1B (5-hydroxytryptamine (serotonin) receptor 1B)
- Aef1 (Adult enhancer factor 1)
- AGBE (1,4-Alpha-Glucan Branching Enzyme)
- Ak2 (Adenylate kinase 2)
- alpha-Spec (alpha Spectrin)
- bab1 (bric a brac 1)
- Bcs1 (Bcs1 chaperone)
- bi (bifid)
- Camta (Calmodulin-binding transcription activator)
- Capr (Caprin)
- CG10492 (uncharacterized protein)
- CG10494 (uncharacterized protein)
- CG10713 (uncharacterized protein)
- CG12290 (uncharacterized protein)
- CG12851 (uncharacterized protein)
- CG13229 (uncharacterized protein)
- CG14314 (uncharacterized protein)
- CG14591 (uncharacterized protein)
- CG16779 (uncharacterized protein)
- CG16953 (uncharacterized protein)
- CG32564 (uncharacterized protein)
- CG34357 (uncharacterized protein)
- CG3829 (uncharacterized protein)
- CG42568 (uncharacterized protein)
- CG42674 (uncharacterized protein)
- CG42747 (uncharacterized protein)
- CG42750 (uncharacterized protein)
- CG4582 (uncharacterized protein)
- CG6225 (uncharacterized protein)
- CG6325 (uncharacterized protein)
- CG7378 (uncharacterized protein)
- CG7492 (uncharacterized protein)
- CG8405 (uncharacterized protein)
- CHES-1-like (Checkpoint suppressor 1-like)
- chinmo (Chronologically inappropriate morphogenesis)
- clos (closca)
- Col4a1 (Collagen type IV alpha 1)
- Cph (Chronophage)
- Cul2 (Cullin 2)
- Dmtn (Dementin)
- DnaJ-60 (DnaJ-like-60)
- dpr8 (defective proboscis extension response 8)
- dsf (dissatisfaction)
- eag (ether a go-go)
- ec (echinus)
- egh (egghead)
- eIF4G2 (eukaryotic translation initiation factor 4G2)
- ens (ensconsin)
- GABA-B-R1 (metabotropic GABA-B receptor subtype 1)
- Gdap2 (Gdap2)
- H (Hairless)
- halo (halo)
- HDAC4 (Histone deacetylase 4)
- Hel25E (Helicase at 25E)
- Hex-A (Hexokinase A)
- Hk (Hyperkinetic)
- Imp (IGF-II mRNA-binding protein)
- inc (insomniac)
- InR (Insulin-like receptor)
- l(2)k05819 (lethal (2) k05819)
- larp (La related protein)
- mgl (Megalin)
- MICU3 (Mitochondrial calcium uptake 3)
- mip120 (Myb-interacting protein 120)
- Mlp84B (Muscle LIM protein at 84B)
- msn (misshapen)
- Mur2B (Mucin related 2B)
- mys (myospheroid)
- Nckx30C (Nckx30C)
- Np (Notopleural)
- orb2 (orb2)
- Osi6 (Osiris 6)
- path (pathetic)
- Pgant7 (Polypeptide N-Acetylgalactosaminyltransferase 7)
- pros (prospero)
- Rab2 (Rab2)
- Rbp6 (RNA-binding protein 6)
- rdgA (retinal degeneration A)
- rdx (roadkill)
- Rip11 (Rab11 interacting protein)
- RpL6 (Ribosomal protein L6)
- Rrp6 (Rrp6)
- Rtnl1 (Reticulon-like1)
- sdt (stardust)
- smal (smoke alarm)
- Snoo (Sno oncogene)
- SsRbeta (Signal sequence receptor beta)
- tacc (transforming acidic coiled-coil protein)
- TBC1D23 (TBC1 domain family member 23)
- Ten-m (Tenascin major)
- tipE (temperature-induced paralytic E)
- Trf4-1 (Topoisomerase related function 4-1)
- Tsp5D (Tetraspanin 5D)
- Tti1 (Telo2 interacting protein 1)
- Uev1A (Ubiquitin-conjugating enzyme variant 1A)
- Uros1 (Uroporphyrinogen III synthase 1)
- Vps26 (Vacuolar protein sorting 26)
- Vta1 (Vesicle trafficking 1)

Predicted targets whose best site is 7mer-m8 (55):
- Optix (optix)
- eloF (elongase F)
- CG3558 (uncharacterized protein)
- Rilpl (Rab interacting lysosomal protein like)
- RasGAP1 (Ras GTPase activating protein 1)
- Cf2 (Chorion factor 2)
- CG30083 (uncharacterized protein)
- CG13506 (uncharacterized protein)
- S6kII (Ribosomal protein S6 kinase II)
- RhoGDI (RhoGDI)
- CG5902 (uncharacterized protein)
- Shab (Shaker cognate b)
- CG4497 (uncharacterized protein)
- rg (rugose)
- CG15111 (uncharacterized protein)
- chb (chromosome bows)
- CG12998 (uncharacterized protein)
- CG31224 (uncharacterized protein)
- retn (retained)
- Gycbeta100B (Guanylyl cyclase beta-subunit at 100B)
- atos (atossa)
- GramD1B (GRAM domain containing 1B)
- Vps4 (Vacuolar protein sorting 4)
- CG15465 (uncharacterized protein)
- Bsg (Basigin)
- Nep4 (Neprilysin 4)
- toc (toucan)
- RYBP (Ring and YY1 Binding Protein)
- FBXO11 (F-box protein 11)
- Su(var)2-HP2 (Su(var)2-HP2)
- Gsc (Goosecoid)
- CG2924 (uncharacterized protein)
- l(3)neo38 (lethal (3) neo38)
- yem (yemanuclein)
- aqz (aaquetzalli)
- Nct (Nicastrin)
- stol (stolid)
- CG30222 (uncharacterized protein)
- Dp1 (Dodeca-satellite-binding protein 1)
- pain (painless)
- Cyp6a18 (Cytochrome P450 6a18)
- loaf (lost and found)
- Oatp33Eb (Organic anion transporting polypeptide 33Eb)
- Ace (Acetylcholine esterase)
- Tpst (Tyrosylprotein sulfotransferase)
- EcR (Ecdysone receptor)
- Rab9 (Rab9)
- side (sidestep)
- fs(1)K10 (female sterile (1) K10)
- Irk1 (Inwardly rectifying potassium channel 1)
- Syx7 (Syntaxin 7)
- Vha16-1 (Vacuolar H[+] ATPase 16kD subunit 1)
- Usp32 (Ubiquitin specific protease 32)
- CG45075 (uncharacterized protein)
- Kr-h1 (Kruppel homolog 1)

Predicted targets whose best site is 8mer (100):
Ack-like akirin AMPKalpha Ance-3 ari-2 Asap Atet bbc beat-Ib brat btsz CadN CG10555 CG12325 CG13685 CG13907 CG14024 CG14985 CG15803 CG16758 CG17104 CG31176 CG32432 CG3355 CG34384
CG3638 CG42540 CG43066 CG46280 CG46320 CG5151 CG6136 CG6329 CG7990 CG8861 CG9727 cic Cipc csw dco dnc dock Dpp10 Dyb Dys east EndoA foi fz gprs
heca Hip14 Hipk Hsc70-4 IntS6 ltl lute MagR mahe mamo mei-P26 MESK2 Mhc Mkp3 Mlc-c Mrtf mtd Nak Osbp ox Pi3K21B PIP5K59B Pli pns pnt
Prosalpha5 Ptpmeg Qsox1 Rdl Rgl Rrp5 Sar1 SCCRO Sec8 Sh Shal sif SK slim slo Snrk Sp1 Spn stet Syp tai tgo tun wech yki
